Organism: Homo sapiens
Source: miEAA, miRTarBase mature

microRNAs (80):
- hsa-miR-3921
- hsa-miR-335-5p
- hsa-miR-26b-5p
- hsa-miR-759
- hsa-miR-6086
- hsa-miR-6788-5p
- hsa-miR-942-5p
- hsa-miR-1287-3p
- hsa-miR-1199-5p
- hsa-miR-887-5p
- hsa-miR-224-5p
- hsa-miR-655-5p
- hsa-miR-3689c
- hsa-miR-6507-5p
- hsa-miR-30c-2-3p
- hsa-miR-100-5p
- hsa-miR-6744-3p
- hsa-miR-548m
- hsa-miR-4678
- hsa-miR-4766-5p
- hsa-miR-3658
- hsa-miR-6780a-5p
- hsa-miR-6751-3p
- hsa-miR-148b-5p
- hsa-miR-3670
- hsa-miR-877-3p
- hsa-miR-4662b
- hsa-miR-371a-5p
- hsa-miR-4469
- hsa-miR-3934-5p
- hsa-miR-5006-5p
- hsa-miR-4653-5p
- hsa-miR-3689b-3p
- hsa-miR-30b-3p
- hsa-miR-99a-5p
- hsa-miR-6874-3p
- hsa-miR-4303
- hsa-miR-4425
- hsa-miR-4755-3p
- hsa-miR-30c-1-3p
- hsa-miR-6731-5p
- hsa-miR-371b-5p
- hsa-miR-642a-5p
- hsa-miR-2276-5p
- hsa-miR-98-5p
- hsa-miR-4426
- hsa-miR-3689a-3p
- hsa-miR-1273h-5p
- hsa-miR-373-5p
- hsa-miR-3973
- hsa-miR-6779-5p
- hsa-miR-1277-5p
- hsa-miR-520h
- hsa-miR-99b-5p
- hsa-miR-449b-3p
- hsa-miR-101-3p
- hsa-miR-122-5p
- hsa-miR-372-5p
- hsa-miR-3163
- hsa-miR-8085
- hsa-miR-4694-5p
- hsa-miR-3909
- hsa-miR-514b-5p
- hsa-miR-520d-5p
- hsa-miR-331-5p
- hsa-miR-6892-3p
- hsa-miR-6852-3p
- hsa-miR-1306-3p
- hsa-miR-524-5p
- hsa-miR-377-5p
- hsa-let-7c-3p
- hsa-miR-6749-3p
- hsa-miR-513c-5p
- hsa-miR-520g-3p
- hsa-miR-144-3p
- hsa-miR-6878-5p
- hsa-miR-616-5p
- hsa-miR-4757-5p
- hsa-miR-6854-5p
- hsa-miR-4647

microRNA set: TRIB1
